Organism: Gallus gallus
Source: Gene Ontology annotations
Aspect: molecular function
Evidence codes: IEA electronic annotation

Genes annotated directly (1):
- ICMT (isoprenylcysteine carboxyl methyltransferase): enables, IEA

GO term: protein C-terminal S-isoprenylcysteine carboxyl O-methyltransferase activity
Catalysis of the reaction: S-adenosyl-L-methionine + protein C-terminal S-farnesyl-L-cysteine = S-adenosyl-L-homocysteine + protein C-terminal S-farnesyl-L-cysteine methyl ester.
Identifier: GO:0004671
Synonyms: protein-S-isoprenylcysteine O-methyltransferase activity
Parent terms: is a protein C-terminal carboxyl O-methyltransferase activity; is a S-adenosylmethionine-dependent methyltransferase activity
